GO term: prephenate dehydratase activity
Species: Aspergillus nidulans FGSC A4
Database: Gene Ontology annotations
Description: Catalysis of the reaction: prephenate = phenylpyruvate + H2O + CO2.
Identifier: GO:0004664
Parent terms: is a hydro-lyase activity
Aspect: molecular function
Evidence codes: IBA biological aspect of ancestor; IEA electronic annotation; IMP mutant phenotype

Genes annotated directly (1):
- ANIA_11135 (prephenate dehydratase PHA2): enables, IMP PMID:16020782; IBA; IEA
